microRNA set: ALG10B
Species: Homo sapiens
Database: miEAA, NPInter precursor

microRNAs (1):
- hsa-mir-26a-1
